Gene set: cellular modified amino acid biosynthetic process (GO:0042398)
Species: Caenorhabditis elegans
Database: WormEnrichr library GO Biological Process GeneRIF Predicted zscore
Set type: genes predicted for the term from their co-expression with genes already linked to it

Genes (200):
abts-3, acy-1, acy-2, aex-3, anoh-2, apa-2, arcp-1, atgp-1, B0198.3, bam-2, bug-1, C03H5.6, C29H12.6, ccb-1, cdh-1, cdka-1, cest-19, cfi-1, cha-1, che-12, che-2, che-3, ckr-2, cla-1, clh-2,
clip-1, cls-3, cmk-1, cpna-5, ctbp-1, daf-19, daf-3, daf-5, ddr-2, dep-1, dgk-1, dgk-3, dgk-5, DH11.5, dip-2, dmsr-8, dop-5, egl-10, egl-19, egl-2, egl-30, egl-8, exc-7, exp-2, F07A5.4,
F10E7.9, F25F8.1, F26F12.3, F28E10.1, F32B5.7, F33G12.6, F54C8.6, F54E4.3, F54G2.1, fmi-1, fmil-1, frm-3, frm-8, gar-2, gbb-1, gbb-2, gfrl-1, glc-3, gogo-1, gpa-7, gpcp-1, gpr-158, H10E21.5, H11E01.3, hda-4,
hif-1, hlb-1, ida-1, ilcr-1, inx-1, jac-1, jip-1, jnk-1, jph-1, K05F1.6, K09F5.6, kcnl-1, kvs-3, lad-2, ldb-1, lev-10, lgc-39, lge-1, lin-14, lin-17, lin-2, lin-59, lrch-1, M02E1.1, M03C11.1,
madd-2, madd-4, magi-1, mapk-15, marc-5, max-1, mfsd-6, mgl-3, mig-38, mig-39, miz-1, mpz-1, nca-2, ncam-1, ncx-4, nep-11, nep-21, nhr-1, nlr-1, nrx-1, olrn-1, pag-3, pde-1, pde-4, pitp-1,
plc-1, plx-2, ptl-1, ptp-1, ptp-3, qui-1, rbf-1, rgs-6, rhgf-1, rig-1, rig-3, rimb-1, rpm-1, sad-1, seb-3, shn-1, sipa-1, slo-1, sma-9, spc-1, spv-1, sup-37, syd-1, syg-1, syg-2,
T13H5.1, T28D6.4, T28D6.5, tag-180, tba-5, tbc-16, ten-1, toe-4, tpa-1, trk-1, trp-2, twk-2, tyra-3, ubc-17, unc-1, unc-10, unc-103, unc-104, unc-13, unc-14, unc-16, unc-18, unc-2, unc-31, unc-33,
unc-36, unc-41, unc-44, unc-53, unc-7, unc-70, unc-73, unc-77, unc-79, unc-80, unc-86, unc-9, W03G11.4, wdfy-3, Y39G10AR.11, Y43F8C.3, Y54G2A.26, Y64G10A.7, Y73F8A.5, zag-1, zfh-2, zfp-1, ZK265.7, ZK287.1, zoo-1
